Set: microvillar
Species: Homo sapiens
Database: Harmonizome dataset GeneRIF Biological Term Annotations
Set type: biological term
Association: gene-biological term associations from literature-supported statements describing functions of genes
Measurement: association by literature curation

Genes (10):
- CDHR2 (cadherin related family member 2)
- CDHR5 (cadherin related family member 5)
- EZR (ezrin)
- MSN (moesin)
- NHERF1 (NHERF family PDZ scaffold protein 1)
- NHERF2 (NHERF family PDZ scaffold protein 2)
- RDX (radixin)
- SELL (selectin L)
- TBC1D10A (TBC1 domain family member 10A)
- WAS (WASP actin nucleation promoting factor)
